Organism: Homo sapiens
Source: Human Phenotype Ontology gene annotations

Genes with this phenotype in their diseases (13):
- KRT14 (keratin 14): Naegeli-Franceschetti-Jadassohn syndrome (OMIM:161000); dermatopathia pigmentosa reticularis (OMIM:125595)
- MPV17 (mitochondrial inner membrane protein MPV17): mitochondrial DNA depletion syndrome 6 (hepatocerebral type) (OMIM:256810, 1/1)
- NHP2 (NHP2 ribonucleoprotein): dyskeratosis congenita, autosomal recessive 1 (OMIM:224230, 3/3)
- NOP10 (NOP10 ribonucleoprotein): dyskeratosis congenita, autosomal recessive 1 (OMIM:224230, 3/3)
- POFUT1 (protein O-fucosyltransferase 1): Dowling-Degos disease 2 (OMIM:615327)
- POLA1 (DNA polymerase alpha 1, catalytic subunit): X-linked reticulate pigmentary disorder (OMIM:301220, 16/16)
- PORCN (porcupine O-acyltransferase): focal dermal hypoplasia (OMIM:305600)
- RPA1 (replication protein A1): pulmonary fibrosis and/or bone marrow failure, telomere-related, 6 (OMIM:619767, 1/4)
- TERC (telomerase RNA component): dyskeratosis congenita, autosomal dominant 1 (OMIM:127550, 10/12)
- TERT (telomerase reverse transcriptase): dyskeratosis congenita, autosomal dominant 1 (OMIM:127550, 10/12)
- TINF2 (TERF1 interacting nuclear factor 2): dyskeratosis congenita, autosomal dominant 1 (OMIM:127550, 10/12)
- TP53 (tumor protein p53): bone marrow failure syndrome 5 (OMIM:618165, 2/2)
- USB1 (U6 snRNA biogenesis phosphodiesterase 1): poikiloderma with neutropenia (OMIM:604173, 1/3)

Phenotype: Reticular hyperpigmentation
Increased pigmentation of the skin with a netlike (reticular) pattern.
Identifier: HP:0007588
Synonyms: Reticulate hyperpigmentation
Parent terms: is a Irregular hyperpigmentation
